Decreased gamma-delta T cell proportion
Homo sapiens, Human Phenotype Ontology gene annotations

Abnormal decrease of TCR gamma/delta positive T cells, measured as percentage of total CD3+ T cells in the blood, compared to a reference range for a given sex and age-group.

Identifier: HP:0500271
Synonyms: Decreased proportion of gamma-delta T lymphocytes; Decreased proportion of gamma-delta T-cells; Decreased proportion of gamma-delta T-lymphocytes; Decreased proportion of gammadelta T cells; Reduced proportion of gamma-delta T cells
Parent terms: is a Abnormal gamma-delta T cell proportion

Genes with this phenotype in their diseases (2):
- PSMB9 (proteasome 20S subunit beta 9): proteasome-associated autoinflammatory syndrome 6 (OMIM:620796, 2/2)
- MAP3K14 (mitogen-activated protein kinase kinase kinase 14): immunodeficiency 112 (OMIM:620449, 1/1)
